SWI/SNF complex
Macaca mulatta, Gene Ontology annotations

A SWI/SNF-type complex that contains 8 to 14 proteins, including both conserved (core) and nonconserved components; contains the ATPase product of the yeast SNF2 or mammalian SMARCA4/BAF190A/BRG1 gene, or an ortholog thereof.

Identifier: GO:0016514
Synonyms: SWI-SNF complex
Parent terms: is a SWI/SNF superfamily-type complex
Aspect: cellular component
Evidence codes: IBA biological aspect of ancestor; IEA electronic annotation

Genes annotated directly (1):
- PBRM1 (polybromo 1): part of, IBA

Genes annotated directly: part of, IEA; IBA (9):
SMARCC1, ARID1B, BCL7C, ARID1A, SMARCD3, SMARCD1, BCL7A, SMARCC2, ACTL6A

Genes annotated directly: part of, IEA (8):
BCL11B SS18 BRD9 BCL11A ARID2 SMARCA2 SMARCB1 SMARCA4

Genes annotated directly: part of, IBA; IEA (9):
BICRAL, A0A5F7Z9X7, A0A5F7ZQX1, BICRA, BCL7B, A0A5F8A8A4, ACTL6B, SMARCE1, SMARCD2
